hsa-miR-2113
Homo sapiens, Harmonizome dataset TargetScan Predicted Nonconserved microRNA Targets

microRNA 2113. microRNAs (miRNAs) are short (20-24 nt) non-coding RNAs that are involved in post-transcriptional regulation of gene expression in multicellular organisms by affecting both the stability and translation of mRNAs. miRNAs are transcribed by RNA polymerase II as part of capped and polyadenylated primary transcripts (pri-miRNAs) that can be either protein-coding or non-coding. The primary transcript is cleaved by the Drosha ribonuclease III enzyme to produce an approximately 70-nt stem-loop precursor miRNA (pre-miRNA), which is further cleaved by the cytoplasmic Dicer ribonuclease to generate the mature miRNA and antisense miRNA star (miRNA*) products. The mature miRNA is incorporated into a RNA-induced silencing complex (RISC), which recognizes target mRNAs through imperfect base pairing with the miRNA and most commonly results in translational inhibition or destabilization of the target mRNA. The RefSeq represents the predicted microRNA stem-loop. [provided by RefSeq, Sep 2009] (NCBI Entrez Gene Database, 100302164)

Link: http://www.targetscan.org/cgi-bin/targetscan/vert_70/targetscan.cgi?mirg=hsa-miR-2113
Set type: microRNA
Association: target gene-microRNA associations predicted using nonconserved miRNA seed sequences
Measurement: association by computational motif search

Genes (399):
TYROBP, RBL1, B2M, FMR1, KRTAP19-3, MYF5, TASP1, FANCB, SPOCK1, STARD3NL, RABGGTB, TAS2R20, NAA15, ZNF273, LITAF, RAB6D, FN3KRP, RETREG1, LINC01600, ABCC9, ADGRL4, WDR35, RAB6C, OMG, AFMID,
NUDT4, ARL15, CSKMT, COL3A1, TXLNGY, RBKS, ITM2A, GLRA2, HSFX2, KDM4C, CLEC5A, ZBTB1, CA13, LAMB3, ACSM2B, NPPB, TMEM243, GLYATL2, DPH6, RIN2, LDB3, GPR146, RTN3, COL10A1, NEK2,
PDS5B, MAB21L2, EDIL3, FAM20A, CNTLN, ZBTB38, CCDC54, PRP4K, SEPTIN10, ARID4B, ANGPTL7, SYNPR, UBE2D1, CHUK, FGF13, LYST, DUSP18, KIAA0319, RAB18, IDH3A, PDZRN4, OXNAD1, PLCD4, VSNL1, RPP25,
NCOA4, CHRNB3, FAM24B, CRTAC1, GTF2F1, PSMD14, FAM24A, KCNJ15, WBP2NL, FZD6, KCTD4, TMEM213, PPP2R5A, BCAP29, ABLIM2, MIMS1, GABBR2, WDR7, ARSD, TUSC1, TJP2, TRIOBP, CERT1, JRKL, KCNIP1,
ARRDC4, TRIM45, ZNF343, IFNL1, POLR1D, ARAP2, CORIN, PTDSS1, CHST4, TMEM268, CIP2A, C4BPA, PLEKHA5, STK3, RAB23, KCTD16, ZNF398, CYP2C18, SLC6A20, ABI3BP, TNIP3, B3GNT3, SEMA4A, DCLK3, SCAMP1,
SRRM4, TM2D2, CX3CR1, ADRB1, USH2A, MIPOL1, PML, FAM169A, HPGD, PSME3, MPDZ, ARID4A, SLC66A1LP, XKR7, GCC1, SNX22, CBL, WWTR1, LIN52, SRSF6, CPM, GOLGA6A, ADGRL2, CAV3, CARD8,
PHLDA1, KCNA3, DDX60, GOLGA6B, GOLGA6C, GOLGA6D, NFKBIZ, SEC14L1, IDNK, EZH1, SAMD12, TMEM167A, CD36, PPA2, TMEM221, PNMA2, NCBP2, MALT1, EPHA7, ZCCHC14, CDCA7, RPS4Y1, AMD1, NDUFA6, ACO1,
ACTR6, PLEKHM3, TMEM47, ATP1A2, MED17, ERCC6, GOLGA8B, DELEC1, GOLGA8A, TMPO, ABHD3, TEX56P, VMP1, FAM241B, ADSS2, ADIPOR2, DMWD, CD4, PCDH11Y, MTRR, ARRDC1-AS1, STARD4, FCHO2, PCDH11X, TRIM61,
MT1A, IGSF11, B3GALNT2, RTL4, AHR, PHIP, SLC5A7, IQCJ, TRIM9, SYNPO2, ABHD11, SMLR1, FCRL4, ITGA2, RDH11, LOXL2, EYS, FAAP100, ADAMTS5, HOOK1, TRAPPC3L, IKBKB, ZNF569, SLC35G3, THBD,
DCN, E2F8, ZDHHC16, BIRC5, ATP1B3, PLCH1, IQCH, SLCO5A1, AARD, CLLU1, FBXL4, NEBL, ZNF473, TCF19, CYP2C8, PPIL1, UVSSA, RIGI, MYPN, ZFYVE16, IL23R, EIF4EBP2, C6, PIN4, NRCAM,
CILP, GALE, NOL4, TBC1D24, TMEM167B, GNRHR, SYNJ1, BNIP3L, CARINH, ESM1, PTPRA, TMX3, ARFIP1, FAM229A, CAB39L, RBBP9, COXFA4, MYO5B, NEDD1, EXOSC8, SHC4, PDGFD, GOLGA6L1, TMEM237, ACTN1,
FKBP14, NAP1L1, ZBTB14, MAP4K3, KLHL21, DSEL, RRS1, XPO5, MSRA, TNFSF8, COMMD6, ZFHX2, SIGLEC5, PREX1, BPNT2, EVC2, CAPZA2, PRR32, AIFM3, UGT8, FKBP5, RFLNB, SLC29A3, FGFR2, POSTN,
CEMIP, SERINC3, SP100, ZNF22, TLR2, NHLRC1, NDP, MGAT1, CHST9, PAK1, TTC9C, PDE4B, CEP170, DSP, PDLIM3, PIK3C2A, MOB3C, DKK2, CNKSR2, EDN1, LCORL, CALCOCO1, ALAS2, MAP7D3, FBXO30,
PMM2, RIPOR3, HIF1A, TPGS2, ANAPC1, LURAP1L, GOLGA6L6, PDE6A, ZNF655, ZNF37A, RIMS2, GIMAP1, HAL, ANKDD1A, SYT10, YIPF4, OXSR1, PTS, RASD1, LRRC27, HMGN2, DNAJC25-GNG10, GNG10, ABCA5, SMDT1,
GID4, RNMT, CYBRD1, DGKG, FLT1, MBOAT7, ADARB2, ODR4, NPLOC4, ALG1, CRH, TTC39C, PAPPA2, CA8, DCUN1D4, MBD3, CD44, KPNB1, VAMP7, DHRS3, NFX1, NUDT21, MAP3K20, PUS10, VIL1,
TESPA1, NUDT16, WDR41, NECAB1, SLC25A13, MMS19, GFPT1, ANKRD42, TMEM217, GLRA3, SMIM8, EPS8, SAMD9L, KNSTRN, DRG2, ARHGAP18, POLR2C, MCPH1, PAX3, C6orf120, SCAI, ACTR3, TCHH, KIAA0040
